# ABC-type oligopeptide transporter activity

Organism: Mus musculus
Source: Gene Ontology annotations
Aspect: molecular function
Evidence codes: IBA biological aspect of ancestor; IEA electronic annotation; ISO sequence orthology; ISS sequence or structural similarity

Catalysis of the reaction: ATP + H2O + oligopeptide(out) = ADP + phosphate + oligopeptide(in).

Genes annotated directly (2):
- Abcb9 (ATP-binding cassette, sub-family B member 9): enables, IEA; ISS; ISO
- Abcb10 (ATP-binding cassette, sub-family B member 10): enables, IBA

Identifier: GO:0015421
Synonyms: ABC-type oligopeptide transporter; ATP-dependent oligopeptide transmembrane transporter activity
Parent terms: is a oligopeptide transmembrane transporter activity; is a ABC-type transporter activity
